SARS coronavirus nsp13-pp1ab (ZD, NTPase/HEL; RNA (gene: orf1ab)
Homo sapiens, Enrichr library Virus-Host PPI P-HIPSTer 2020

Set type: human proteins that interact, or are predicted to interact, with a virus or viral protein
Resource: http://phipster.org/

Genes (14):
ARRB2 GRB2 BRCA1 TK1 VCP ISG15 YWHAZ YWHAE UBC STAT3 YWHAG UBB YWHAQ SIRT1
